Organism: Mus musculus
Source: miEAA, GO Annotations indirect mature

microRNAs (54):
- mmu-let-7a-5p
- mmu-let-7b-5p
- mmu-let-7c-5p
- mmu-let-7d-5p
- mmu-let-7e-5p
- mmu-let-7f-5p
- mmu-let-7g-5p
- mmu-let-7i-5p
- mmu-miR-1187
- mmu-miR-1192
- mmu-miR-1199-5p
- mmu-miR-124-3p
- mmu-miR-138-5p
- mmu-miR-15a-5p
- mmu-miR-16-5p
- mmu-miR-181a-5p
- mmu-miR-185-5p
- mmu-miR-1894-5p
- mmu-miR-1904
- mmu-miR-1943-5p
- mmu-miR-195a-5p
- mmu-miR-1961
- mmu-miR-202-3p
- mmu-miR-204-5p
- mmu-miR-210-3p
- mmu-miR-290a-5p
- mmu-miR-292a-5p
- mmu-miR-3065-5p
- mmu-miR-3072-3p
- mmu-miR-3098-3p
- mmu-miR-3105-3p
- mmu-miR-339-5p
- mmu-miR-340-5p
- mmu-miR-344d-3p
- mmu-miR-344e-3p
- mmu-miR-3473a
- mmu-miR-3473c
- mmu-miR-34a-5p
- mmu-miR-410-3p
- mmu-miR-429-3p
- mmu-miR-449a-5p
- mmu-miR-466a-5p
- mmu-miR-466d-5p
- mmu-miR-466e-5p
- mmu-miR-466i-5p
- mmu-miR-466k
- mmu-miR-466l-5p
- mmu-miR-466p-5p
- mmu-miR-495-3p
- mmu-miR-497a-5p
- mmu-miR-503-5p
- mmu-miR-741-3p
- mmu-miR-882
- mmu-miR-98-5p

microRNA set: osteoblast proliferation (GO:0033687)
